Phenotype: retina
Organism: Danio rerio
Source: ZFIN single-gene phenotypes, by affected structure or process (part 2 of 2)
Aspect: zebrafish anatomy
Further genes annotated only to more specific terms: 324
Multi-tissue structure that contains the retinal neural layer and the retinal pigmented epithelium, and develops from the optic cup.
Identifier: ZFA:0000152
Synonyms: retinas
Parent terms: is a anatomical entity; is a multi-tissue structure; part of posterior segment eye
Child terms with annotated genes: retinal neural layer (451); retinal pigmented epithelium (142); ciliary marginal zone (33); visual pigment cell (sensu Vertebrata) (1)

Genes whose perturbation gives this phenotype, continued:
- ptf1a: (absent) ptf1a<sa126/sa126>; nns5Tg + MO1-ptf1a + MO4-ptf1a + MO4-tp53 ZDB-PUB-161116-6
- xie: (quality) xie<s328> ZDB-PUB-060503-2
- zny: (apoptotic) zny<m419/m419> (AB) ZDB-PUB-970210-22; (degenerate) zny<m419/m419> (AB) ZDB-PUB-970210-22
- unm_m220: (degenerate) unm_m220<m220/m220> (AB) ZDB-PUB-970210-22
- turbulent: (degenerate) turbulent<m125/m125> (AB) ZDB-PUB-970210-22; (apoptotic) turbulent<m125/m125> (AB) ZDB-PUB-970210-22
- cep55l: (decreased size) cep55l<uy25/uy25>; rw0Tg ZDB-PUB-190801-24; (decreased size) cep55l<uy25/uy25> ZDB-PUB-190801-24; (morphology) cep55l<uy25/uy25>; rw0Tg ZDB-PUB-190801-24; 1 more
- csf1ra: (neuron differentiation delayed) WT + MO1-csf1ra ZDB-PUB-120416-7; (neurogenesis decreased process quality) WT + MO1-csf1ra ZDB-PUB-120416-7; (undifferentiated) WT + MO1-csf1ra ZDB-PUB-120416-7; 3 more
- cdh6: (structure) WT + MO3-cdh6 ZDB-PUB-080602-8; (morphology) WT + MO1-cdh6 ZDB-PUB-080602-8; (structure) WT + MO1-cdh6 ZDB-PUB-080602-8; 1 more
- ankrd33aa: (morphology) AB + MO1-ankrd33aa ZDB-PUB-200115-9
- rlbp1a: (lipid droplet formation increased occurrence) rlbp1a<zh8/zh8> ZDB-PUB-211022-43; (decreased amount) rlbp1a<zh8/zh8> ZDB-PUB-211022-43; (ventral region lesioned) rlbp1a<zh8/zh8> ZDB-PUB-211022-43
- unm_t32235: (low brightness) unm_t32235<t32235/t32235> ZDB-PUB-101122-13; (artery sinuous) unm_t32235<t32235/t32235> ZDB-PUB-101122-13; (rough) unm_t32235<t32235/t32235> ZDB-PUB-101122-13
- rbbp4: (decreased size) rbbp4<is60/is60> ZDB-PUB-220311-14; (apoptotic process increased occurrence) rbbp4<is60/is60> ZDB-PUB-180622-18; (cell population proliferation increased occurrence) rbbp4<is60/is60> ZDB-PUB-220311-14; 2 more
- s1pr1: (filopodium increased amount) y1Tg + MO2-s1pr1 ZDB-PUB-121220-12
- crb2a: (cell population proliferation increased process quality) crb2a<m289/m289> (AB) ZDB-PUB-230120-2; (increased distribution) crb2a<m289/m289> (AB) ZDB-PUB-230120-2; (disorganized) crb2a<rw267/rw267> ZDB-PUB-100408-18; 5 more
- nr4a2a: (lacks parts or has fewer parts of type dopaminergic neuron) WT + MO2-nr4a2a ZDB-PUB-071210-17
- gdf6a: (decreased size) gdf6a<m233/m233> (AB) ZDB-PUB-101115-22; (disorganized) AB + MO1-gdf6a + MO4-tp53 ZDB-PUB-091113-6; (GABAergic neuron mislocalised) gdf6a<m233/m233> (AB) ZDB-PUB-101115-22; 9 more
- rps4x: (decreased size) AB + MO1-rps4x ZDB-PUB-061229-22
- cpsf4: (quality) cpsf4<hi1Tg> (AB) ZDB-PUB-060503-2; (quality) cpsf4<hi1364bTg> ZDB-PUB-060503-2
- znf703: (malformed) WT + MO1-znf703 ZDB-PUB-090204-20
- trappc11 (trafficking protein particle complex subunit 11): (quality) trappc11<hi1532bTg> ZDB-PUB-060503-2
- hht: (quality) hht<kc17> ZDB-PUB-060503-2
- rplp0: (decreased size) AB + MO1-rplp0 ZDB-PUB-061229-22
- srsf5a: (cell disorganized) WT + MO1-srsf5a ZDB-PUB-170922-3
- dio2: (decreased amount) WT + MO1-dio2 ZDB-PUB-121205-29
- llgl1: (adherens junction distributed) WT + MO1-llgl1 + MO4-tp53 ZDB-PUB-120702-2; (adherens junction increased size) WT + MO1-llgl1 + MO4-tp53 ZDB-PUB-120702-2; (cell disorganized) WT + MO1-llgl1 + MO4-tp53 ZDB-PUB-120702-2
- dre-mir-96: (decreased amount) dre-mir-96<lri79a/lri79a> ZDB-PUB-190719-9; (decreased amount) dre-mir-96<lri60/lri60> ZDB-PUB-190719-9
- unm_s545: (quality) unm_s545<s545> ZDB-PUB-060503-2
- rpl6: (decreased size) AB + MO1-rpl6 ZDB-PUB-061229-22
- pde6d: (malformed) WT + MO2-pde6d ZDB-PUB-131122-1
- unm_s181: (quality) unm_s181<s181> ZDB-PUB-060503-2
- terf2: (degenerate) terfa<hi3678Tg/hi3678Tg> ZDB-PUB-080826-21; (disorganized) terfa<hi3678Tg/hi3678Tg> ZDB-PUB-080826-21; (decreased thickness) terfa<hi3678Tg/+> ZDB-PUB-080826-21
- wrap73: (mitotic cell cycle process quality) WT + MO1-wrap73 ZDB-PUB-210312-6; (apoptotic process increased occurrence) WT + MO1-wrap73 ZDB-PUB-210312-6; (cell cycle arrested) wrap73<idz1/idz1> ZDB-PUB-210312-6; 2 more
- lamc1: (quality) lamc1<hi3890Tg> ZDB-PUB-060503-2; (decreased size) lamc1<m466/m466> (AB) ZDB-PUB-020716-26; (quality) lamc1<hi1193Tg> ZDB-PUB-060503-2; 2 more
- tcf7l1a: (neuron decreased amount) tcf7l1a<m881/m881> ZDB-PUB-190220-2; (neuron decreased amount) tcf7l1a<m881/m881>; cu2Tg ZDB-PUB-190220-2
- six6b: (cell population proliferation process quality) WT + MO2-six6b ZDB-PUB-131119-56; (proliferative) WT + MO2-six6b ZDB-PUB-131119-56
- srrm3 (serine/arginine repetitive matrix 3): (alternative mRNA splicing, via spliceosome process quality) srrm3<crg3/crg3> ZDB-PUB-220722-6; (decreased functionality) srrm3<crg3/crg3> ZDB-PUB-220722-6; (mitochondrion fragmented) srrm3<crg3/crg3> ZDB-PUB-220722-6; 3 more
- unm_m393: (degenerate) unm_m393<m393/m393> (AB) ZDB-PUB-970210-22
- vhl: (detached from optic choroid) vhl<hu2117/hu2117>; y1Tg ZDB-PUB-190303-9; (edematous) vhl<hu2117/hu2117>; y1Tg ZDB-PUB-190303-9; (edematous) vhl<hu2081/+>; vhl<hu2117/+> ZDB-PUB-100330-19; 1 more
- ptpra (protein tyrosine phosphatase receptor type A): (cell decreased amount) WT + MO2-ptpra ZDB-PUB-020219-14; (disorganized) WT + MO2-ptpra ZDB-PUB-020219-14
- unm_s332: (quality) unm_s332<s332> ZDB-PUB-060503-2
- atoh7: (decreased thickness) atoh7<th241/th241> ZDB-PUB-241121-9
- kars1 (lysyl-tRNA synthetase 1): (morphology) kars1<omf1/omf1> (NHGRI-1) ZDB-PUB-210629-14; (morphology) NHGRI-1 + CRISPR3-kars1 + CRISPR4-kars1 + CRISPR5-kars1 + CRISPR6-kars1 + CRISPR7-kars1 ZDB-PUB-210629-14
- unm_s547: (quality) unm_s547<s547> ZDB-PUB-060503-2
- cwc25: (quality) cwc25<hi1858aTg> ZDB-PUB-060503-2
- atp7a: (copper-63 absent) atp7a<gw71/gw71> ZDB-PUB-180307-4; (mitochondrion swollen) atp7a<hza4/hza4> ZDB-PUB-200403-64
- tubgcp3 (tubulin gamma complex component 3): (centriole disorganized) tubgcp3<zf3126/zf3126> ZDB-PUB-190611-5
- cldn3c: (decreased size) WT + MO2-cldn3c ZDB-PUB-200901-9; (decreased size) WT + MO3-cldn3c ZDB-PUB-200901-9; (decreased thickness) WT + MO3-cldn3c ZDB-PUB-200901-9; 3 more
- mmp9: (increased amount) mmp9<mi5003/mi5003> ZDB-PUB-200209-5
- stra6l: (apoptotic) stra6l<muz97/muz97> ZDB-PUB-171128-15; (rod photoreceptor outer segment decreased length) stra6l<muz99/muz99>; fl1Tg/+ ZDB-PUB-200506-1; (cone photoreceptor outer segment decreased length) stra6l<muz99/muz99>; ucd1Tg/+ ZDB-PUB-200506-1; 6 more
- bcl6aa: (cell apoptotic) WT + MO1-bcl6aa ZDB-PUB-130610-75; (perforate) WT + MO1-bcl6aa ZDB-PUB-130610-75; (intrinsic apoptotic signaling pathway by p53 class mediator increased occurrence) WT + MO1-bcl6aa ZDB-PUB-130610-75
- rpl35: (decreased size) AB + MO1-rpl35 ZDB-PUB-061229-22
- miz: (apoptotic) miz<m293/m293> (AB) ZDB-PUB-970210-22
- ccna2 (cyclin A2): (quality) ccna2<hi3594aTg> ZDB-PUB-060503-2; (quality) ccna2<hi2696Tg> ZDB-PUB-060503-2; (mitotic S phase decreased occurrence) TU + CRISPR3-ccna2 ZDB-PUB-210410-2; 1 more
- ctbp2a: (apoptotic) WT + MO1-ctbp2a ZDB-PUB-050201-3
- birc6-as2: (decreased distribution) nl1Tg + MO1-birc6-as2 + MO2-birc6-as2 ZDB-PUB-120109-1; (decreased distribution) nl1Tg + MO3-birc6-as2 ZDB-PUB-120109-1
- crb2b: (apical margin absent) crb2b<zju201/zju201> (AB/TU) ZDB-PUB-210328-2
- vps28 (VPS28 subunit of ESCRT-I): (decreased size) vps28<tju6/tju6> (TU) ZDB-PUB-190110-6; (apoptotic process increased occurrence) vps28<tju6/tju6> (TU) ZDB-PUB-190110-6; (cell apoptotic) vps28<tju6/tju6> (TU) ZDB-PUB-190110-6
- apc: (morphology) apc<zf134/zf134>; w25Tg ZDB-PUB-090319-17; (immature) apc<hu745/hu745> ZDB-PUB-101004-15
- hsf1: (structure) WT + MO1-hsf1 ZDB-PUB-061227-12; (absent) WT + MO1-hsf1 ZDB-PUB-140220-10; (disorganized) WT + MO1-hsf1 ZDB-PUB-061227-12; 1 more
- slbp: (cell population proliferation increased occurrence) slbp<ty77e/ty77e> ZDB-PUB-190130-16
- mdka: (cell decreased amount) WT + MO2-mdka ZDB-PUB-121120-19; (absent) mdka<mi5001/mi5001> (AB) ZDB-PUB-191231-4; (neuron differentiation delayed) WT + MO1-mdka ZDB-PUB-121120-19; 6 more
- chd7: (absent) chd7<sa19732/sa19732> ZDB-PUB-221108-16; (absent) chd7<hsi3/hsi3> ZDB-PUB-221108-16; (malformed) AB + MO1-chd7 ZDB-PUB-120301-9
- ctsd: (lacks all parts of type retinal pigmented epithelium microvillus) WT + MO1-ctsd ZDB-PUB-110713-69
- cat: (cell population proliferation increased occurrence) cat<ic3036/ic3036> ZDB-PUB-190611-3
- mre: (cell death increased occurrence) mre<a6> (AB) ZDB-PUB-970812-14
- rfc5: (quality) rfc5<hi1887Tg> ZDB-PUB-060503-2; (apoptotic process increased occurrence) rfc5<ck171a/ck171a> ZDB-PUB-241008-4
- unm_s509: (quality) unm_s509<s509> ZDB-PUB-060503-2
- cdk1: (site of double-strand break increased amount) cdk1<tju1/tju1> (TU) ZDB-PUB-210410-2; (mitotic S phase decreased occurrence) cdk1<tju1/tju1> (TU) ZDB-PUB-210410-2; (cell division increased spatial extent of a process) cdk1<tju1/tju1> (TU) ZDB-PUB-210410-2; 6 more
- gins1: (apoptotic) gins1<elu11/elu11> ZDB-PUB-200618-8
- tfpi2: (photoreceptor cell disorganized) AB + MO1-tfpi2 ZDB-PUB-130710-59
- gins2: (apoptotic) WT + MO1-gins2 ZDB-PUB-200618-8
- blr: (degenerate) blr<tk12/tk12> ZDB-PUB-970210-32; (degenerate) blr<tq262b/tq262b> ZDB-PUB-970210-32; (degenerate) blr<tp223a/tp223a> ZDB-PUB-970210-32; 4 more
- tli: (photoreceptor cell degenerate) tli<rw18/rw18> ZDB-PUB-081001-18
- irx1a: (morphology) sb28Tg + MO2-irx1a ZDB-PUB-060210-6; (neuron decreased amount) WT + MO2-irx1a ZDB-PUB-060210-6; (malformed) WT + MO2-irx1a ZDB-PUB-060210-6; 5 more
- hmx1 (H6 family homeobox 1): (decreased distribution) hmx1<iro3/iro3> ZDB-PUB-210120-23; (decreased amount) hmx1<iro3/iro3> ZDB-PUB-210120-23; (apoptotic process increased occurrence) WT + MO1-hmx1 ZDB-PUB-121019-32; 1 more
- nsfa: (apoptotic process increased occurrence) nsfa<st53/st53> ZDB-PUB-130708-49
- eys: (decreased amount) eys<sny14/sny14> ZDB-PUB-161016-10; (decreased amount) eys<sny10/sny10> ZDB-PUB-161016-10; (detection of light stimulus involved in visual perception decreased process quality) eys<rmc101/rmc101> (TL) ZDB-PUB-180728-4; 3 more
- marcksa: (morphology) WT + MO3-marcksa ZDB-PUB-160825-7; (immature) WT + MO3-marcksa ZDB-PUB-160825-7
- dscaml1: (neuron projection spatial pattern) dscaml1<vt1/vt1> ZDB-PUB-200211-4
- ush2a: (transmission of nerve impulse process quality) ush2a<rmc1/rmc1> ZDB-PUB-180520-5; (phototransduction, visible light decreased process quality) ush2a<rmc1/rmc1> (TL) ZDB-PUB-210428-9; (transmission of nerve impulse process quality) ush2a<b1245/b1245> ZDB-PUB-180520-5; 6 more
- ncapd2: (nucleus increased size) WT + MO1-ncapd2 ZDB-PUB-090716-9; (nucleus variability of shape) WT + MO1-ncapd2 ZDB-PUB-090716-9; (decreased size) WT + MO1-ncapd2 ZDB-PUB-090716-9
- susd4: (morphology) TU + MO1-susd4 ZDB-PUB-100330-41
- mab21l2 (mab-21-like 2): (cell population proliferation disrupted) mab21l2<mw702/mw702> ZDB-PUB-150227-5; (folded) mab21l2<mw702/mw702> ZDB-PUB-150227-5; (dorsal region morphology) mab21l2<u517/u517>; nns1Tg ZDB-PUB-201002-59; 15 more
- znf503: (malformed) WT + MO1-znf503 ZDB-PUB-090204-20
- wdr62 (WD repeat domain 62): (mitotic cell cycle increased occurrence) WT + MO1-wdr62 ZDB-PUB-131121-7; (has fewer parts of type retina cell) WT + MO1-wdr62 ZDB-PUB-131121-7; (decreased size) WT + MO1-wdr62 ZDB-PUB-131121-7
- lrp4: (decreased amount) li1Tg + MO1-lrp4 ZDB-PUB-181018-5
- vit: (transmission of nerve impulse decreased process quality) AB + MO1-vit ZDB-PUB-171205-16
- rfc2: (apoptotic process increased occurrence) rfc2<ck179a/ck179a> ZDB-PUB-241008-4
- plk1: (morphology) plk1<tju2/tju2> (TU) ZDB-PUB-190110-6; (disorganized) plk1<tju2/tju2> (TU) ZDB-PUB-190110-6
- chsy1: (fused with retina) WT + MO1-chsy1 + MO3-chsy1 ZDB-PUB-101209-19
- kcnj13: (increased amount) kcnj13<td15/td15> ZDB-PUB-190309-2; (morphology) kcnj13<td15/td15> ZDB-PUB-190309-2; (decreased thickness) kcnj13<td15/td15> ZDB-PUB-190309-2; 3 more
- sec13: (decreased size) WT + MO2-sec13 ZDB-PUB-130408-14; (nuclear pore malformed) sec13<sq198/sq198> ZDB-PUB-140513-356; (poly(A)+ mRNA export from nucleus decreased process quality) sec13<sq198/sq198> ZDB-PUB-140513-356; 5 more
- dyrk1aa (dual-specificity tyrosine-(Y)-phosphorylation regulated kinase 1A, a): (hemorrhagic) dyrk1aa<krb1/krb1> ZDB-PUB-190507-7
- rerea: (fused with cranial nerve II) rerea<tb210/tb210> ZDB-PUB-070629-17; (disorganized) rerea<tb210/tb210> ZDB-PUB-070629-17
- ahctf1: (nuclear pore decreased amount) ahctf1<ti262c/ti262c> ZDB-PUB-081105-5; (nuclear pore mislocalised) ahctf1<ti262c/ti262c> ZDB-PUB-081105-5; (apoptotic) ahctf1<ti262c/ti262c> ZDB-PUB-081105-5; 7 more
- noc3l: (decreased size) WT + MO2-noc3l ZDB-PUB-090106-2; (decreased size) noc3l<hi1019Tg/hi1019Tg> ZDB-PUB-090106-2; (morphology) noc3l<hi1019Tg/hi1019Tg> ZDB-PUB-090106-2; 1 more
- aus: (mislocalised) aus<t294> ZDB-PUB-990507-9; (ventral region hypoplastic) aus<t294> ZDB-PUB-990507-9
- cln3: (decreased size) TL + MO1-cln3 ZDB-PUB-160622-4; (decreased size) TL + MO2-cln3 ZDB-PUB-160622-4; (cell apoptotic) TL + MO1-cln3 ZDB-PUB-160622-4; 1 more
- rax: (decreased size) rx3<s399/s399> ZDB-PUB-030902-12
- rb1: (retinal ganglion cell decreased amount) rb1<te226a/te226a>; zc7Tg/+ ZDB-PUB-121206-46; (cell population proliferation increased occurrence) rb1<is54/is54> ZDB-PUB-180622-18; (cell population proliferation increased occurrence) rb1<is54/is54> ZDB-PUB-220311-14
- smarca4a (SWI/SNF related BAF chromatin remodeling complex subunit ATPase 4a): (morphology) smarca4a<a50/a50> (AB) ZDB-PUB-080902-21; (structure) smarca4a<a8/a8> (AB) ZDB-PUB-030527-14; (structure) WT + MO1-smarca4a ZDB-PUB-030527-14; 2 more
- ift88: (photoreceptor outer segment absent) ift88<tz288/tz288> ZDB-PUB-080527-11; (photoreceptor outer segment absent) WT + MO3-ift88 ZDB-PUB-080527-11; (lacks all parts of type retinal cone cell cone photoreceptor outer segment) ift88<tz288/tz288> ZDB-PUB-221220-6; 1 more
- ptch1 (patched 1): (structure) ptch1<tj222/tj222> (AB) ZDB-PUB-111027-21; (dorsal region disorganized) ptch1<tj222/tj222> (AB) ZDB-PUB-111027-21; (cell increased amount) ptch1<tj222/tj222> (AB) ZDB-PUB-091023-59; 1 more
- irf8: (lacks all parts of type microglial cell) irf8<st95/st95> ZDB-PUB-220608-11; (has fewer parts of type microglial cell) irf8<st95/st95> ZDB-PUB-220608-11; (absent) irf8<st95/st95> ZDB-PUB-221027-5
- napbb: (apoptotic process increased occurrence) napbb<rw76b/rw76b> ZDB-PUB-130708-49; (photoreceptor cell degenerate) napbb<rw76b/rw76b> ZDB-PUB-081001-18
- bbs2: (cell population proliferation increased process quality) bbs2<lri82/lri82> ZDB-PUB-201217-8; (increased amount) bbs2<lri82/lri82> ZDB-PUB-230609-47; (photoreceptor outer segment layer disorganized) bbs2<lri82/lri82> ZDB-PUB-201217-8; 5 more
- nes: (disorganized) AB + MO1-nes ZDB-PUB-100223-59
- tubgcp4: (cell circular) WT + MO1-tubgcp4 ZDB-PUB-150331-15
- becn1: (increased distribution) becn1<swu48/swu48> (AB) ZDB-PUB-191212-34
- atp6v1f: (apoptotic process increased occurrence) atp6v1f<hi1988Tg/hi1988Tg> ZDB-PUB-210729-5; (increased amount) atp6v1f<hi1988Tg/hi1988Tg> ZDB-PUB-210729-5
- chy: (quality) chy<t21118> (TU) ZDB-PUB-060503-2; (quality) chy<t23198> (TU) ZDB-PUB-060503-2
- nbe: (quality) nbe<dl01> ZDB-PUB-060503-2
- tyr: (decreased pigmentation) AB + CRISPR54-tyr ZDB-PUB-210109-30
- thraa: (ventral region absent) WT + MO2-thraa ZDB-PUB-121205-29; (increased amount) WT + MO2-thraa ZDB-PUB-121205-29
- sacs: (inflammatory response increased occurrence) sacs<irc1/irc1> ZDB-PUB-250109-210; (cell population proliferation increased occurrence) sacs<irc1/irc1> ZDB-PUB-250109-210; (mitotic M phase increased duration) sacs<irc1/irc1> ZDB-PUB-250109-210; 4 more
- lgsn: (decreased size) WT + MO1-lgsn ZDB-PUB-080415-15; (decreased size) WT + MO2-lgsn ZDB-PUB-080415-15
- cdh2: (disorganized) cdh2<r210/r210> ZDB-PUB-030307-7; (quality) cdh2<hi3096Tg> ZDB-PUB-060503-2; (quality) cdh2<hi1389Tg> ZDB-PUB-060503-2; 3 more
- mtc: (morphology) mtc<ta221/ta221> ZDB-PUB-970210-20
- chaf1b: (apoptotic) chaf1b<t24412/t24412> (TU) ZDB-PUB-071227-18; (lacks all parts of type Muller cell) chaf1b<t24412/t24412>; sb15Tg (TU) ZDB-PUB-071227-18; (decreased size) chaf1b<t24412/t24412> (TU) ZDB-PUB-071227-18; 5 more
- rdy: (degenerate) rdy<m267/m267> (AB) ZDB-PUB-970210-22
- vegfaa: (blood vessel decreased amount) lri500Tg + MO10-vegfaa ZDB-PUB-180228-4; (blood plasma decreased amount) lri500Tg + MO10-vegfaa ZDB-PUB-180228-4
- gdf3: (photoreceptor outer segment absent) AB + MO1-gdf3 ZDB-PUB-091101-26; (photoreceptor outer segment decreased length) AB + MO1-gdf3 ZDB-PUB-091101-26; (decreased size) AB + MO2-gdf3 ZDB-PUB-091101-26; 1 more
- park7: (decreased thickness) park7<ub2000/ub2000> ZDB-PUB-211230-3
- rho: (decreased amount) rho<fl9> (AB) ZDB-PUB-211129-6; (apoptotic process increased occurrence) rho<fl7/+> ZDB-PUB-180914-5; (apoptotic process increased occurrence) rho<fl9/+> ZDB-PUB-180914-5
- mob4 (MOB family member 4, phocein): (apoptotic process increased occurrence) mob4<pc43/pc43> (TU) ZDB-PUB-220624-17
- dmap1 (DNA methyltransferase 1 associated protein 1): (quality) dmap1<hi3721Tg> ZDB-PUB-060503-2
- mcm3: (quality) mcm3<hi319Tg> ZDB-PUB-060503-2
- kle: (quality) kle<t24734> (TU) ZDB-PUB-060503-2
- oip5-as1: (decreased distribution) nl1Tg + MO4-oip5-as1 ZDB-PUB-120109-1; (decreased distribution) nl1Tg + MO1-oip5-as1 ZDB-PUB-120109-1
- atp6ap1b: (malformed) atp6ap1b<au82/au82> ZDB-PUB-081008-15
- vps16: (apoptotic process increased process quality) vps16<wsu4/wsu4> (AB) ZDB-PUB-240713-22; (degenerate) vps16<wsu4/wsu4> (AB) ZDB-PUB-240713-22; (nucleus condensed) vps16<wsu4/wsu4> (AB) ZDB-PUB-240713-22
- gon4lb: (apoptotic process increased occurrence) gon4lb<tu24/tu24> ZDB-PUB-100105-1
- rplp2b: (decreased size) AB + MO1-rplp2b ZDB-PUB-061229-22
- dio3b: (increased amount) WT + MO1-dio3b ZDB-PUB-121205-29
- yol: (quality) yol<s1504> ZDB-PUB-060503-2
- wdr43 (WD repeat domain 43): (neuroectoderm necrotic) wdr43<tft001/tft001> ZDB-PUB-140410-25; (neuroectoderm necrotic) WT + MO1-wdr43 ZDB-PUB-140410-25
- unm_t32236: (spotted) unm_t32236<t32236/t32236> ZDB-PUB-101122-13
- llgl2: (morphology) llgl2<to6/to6> + MO1-llgl2 ZDB-PUB-190425-8
- prpf31 (PRP31 pre-mRNA processing factor 31 homolog (yeast)): (decreased amount) prpf31<hzu12/hzu12> ZDB-PUB-210123-13; (mitotic cell cycle process quality) prpf31<hzu12/hzu12> ZDB-PUB-210123-13; (mitotic cell cycle arrested) prpf31<hzu12/hzu12> ZDB-PUB-210123-13; 15 more
- rps15a: (decreased size) AB + MO1-rps15a ZDB-PUB-061229-22
- pdzk1: (decreased length) pdzk1<uom2/uom2>; jh1Tg ZDB-PUB-210323-12
- hdac1: (structure) hdac1<is70/is70> ZDB-PUB-180622-18; (absent) hdac1<rw399/rw399> ZDB-PUB-190611-3; (disorganized) y1Tg + MO1-hdac1 ZDB-PUB-040920-6; 6 more
- hes4: (spatial pattern) her9<uky2/uky2> ZDB-PUB-200711-8; (ventral region decreased amount) her9<uky2/uky2> ZDB-PUB-200711-8; (decreased amount) her9<uky2/uky2> ZDB-PUB-200711-8
- mak: (has fewer parts of type retinal cone cell) mak<s351/s351>; oki072Tg ZDB-PUB-240530-15; (has fewer parts of type retinal cone cell) mak<s351/s351> ZDB-PUB-240530-15; (has fewer parts of type retinal rod cell) mak<s351/s351> ZDB-PUB-240530-15
- ptpn6: (mitotic cell cycle increased process quality) WT + MO1-ptpn6 ZDB-PUB-130131-13
- fen1: (quality) fen1<hi4026Tg> ZDB-PUB-060503-2
- lrp2a: (increased size) lrp2a<mw1/mw1> ZDB-PUB-141022-2; (disorganized) lrp2a<mw1/mw1> ZDB-PUB-110706-13; (proliferative) lrp2a<mw1/mw1> ZDB-PUB-110706-13; 3 more
- fkrp (fukutin related protein): (Fibronectin increased amount) fkrp<zf3515/zf3515> (TU) ZDB-PUB-210601-1; (decreased distribution) fkrp<zf3515/zf3515> (TU) ZDB-PUB-210601-1; (decreased amount) fkrp<zf3515/zf3515> (TU) ZDB-PUB-210601-1; 4 more
- ran: (cell apoptotic) ran<tju4/tju4> (TU) ZDB-PUB-190110-6; (apoptotic process increased occurrence) ran<tju4/tju4> (TU) ZDB-PUB-190110-6; (cilium decreased amount) ran<tju4/tju4> (TU) ZDB-PUB-190110-6; 2 more
- vps11: (apoptotic process increased process quality) vps11<wsu3/wsu3> (AB) ZDB-PUB-220305-2
- smad5: (dorsal region cellular quality) pt510Tg + MO3-smad5 ZDB-PUB-110316-14
- unm_s507: (quality) unm_s507<s507> ZDB-PUB-060503-2
- doy: (decreased size) doy<mi234/mi234> ZDB-PUB-070427-17
- rps29: (decreased size) AB + MO1-rps29 ZDB-PUB-061229-22
- rtn4b: (has fewer parts of type retinal ganglion cell) s356tTg + MO2-rtn4b ZDB-PUB-140513-98; (has fewer parts of type retinal ganglion cell) WT + MO2-rtn4b ZDB-PUB-140513-98
- col4a5: (quality) col4a5<s510> ZDB-PUB-060503-2; (quality) col4a5<s530> ZDB-PUB-060503-2
- rps3a: (decreased size) AB + MO1-rps3a ZDB-PUB-061229-22
- cnbpa: (malformed) WT + MO2-cnbpa ZDB-PUB-111027-14; (malformed) WT + MO1-cnbpa ZDB-PUB-070513-1
- polr3f: (quality) polr3f<hi1942Tg> ZDB-PUB-060503-2; (quality) polr3f<hi3290bTg> ZDB-PUB-060503-2
- blc: (apoptotic) blc<th204b/th204b> ZDB-PUB-030812-5
- tert: (degeneration) tert<hu3430/hu3430> ZDB-PUB-130709-19
- rfc4: (quality) rfc4<hi2877aTg> ZDB-PUB-060503-2
- chm: (apoptotic process increased occurrence) chm<ru848/ru848> (AB) ZDB-PUB-250109-182; (delaminated) chm<ru848/ru848> (AB) ZDB-PUB-231002-154; (increased amount) chm<ru848/ru848> (AB) ZDB-PUB-250109-182; 10 more
- nrf1: (cell disorganized) nrf1<hi399Tg> ZDB-PUB-990105-7; (cell death increased occurrence) nrf1<hi399Tg> ZDB-PUB-990105-7
- lee: (degenerate) lee<m599/m599> (AB) ZDB-PUB-970210-22
- b3galnt2: (degeneration) WT + MO1-b3galnt2 + MO4-tp53 ZDB-PUB-130313-10
- fgf8a: (morphology) fgf8a<ti282a/ti282a>; pt6Tg ZDB-PUB-070625-11; (morphology) pt6Tg + MO3-fgf8a ZDB-PUB-070625-11
- cdipt: (central region lacks all parts of type eye photoreceptor cell) cdipt<nt9/nt9> ZDB-PUB-050318-11; (lacks all parts of type photoreceptor outer segment layer) cdipt<nt9/nt9> ZDB-PUB-050318-11
- si:dkey-92j12.5: (decreased thickness) AB + CRISPR1-si:dkey-92j12.5 + CRISPR2-si:dkey-92j12.5 + CRISPR3-si:dkey-92j12.5 + CRISPR4-si:dkey-92j12.5 ZDB-PUB-221127-4; (decreased distribution) AB + CRISPR1-si:dkey-92j12.5 + CRISPR2-si:dkey-92j12.5 + CRISPR3-si:dkey-92j12.5 + CRISPR4-si:dkey-92j12.5 ZDB-PUB-221127-4
- meis1b: (morphology) WT + MO1-meis1b ZDB-PUB-070726-17
- msk: (morphology) msk<a4> (AB) ZDB-PUB-970812-14
- dre-mir-182: (decreased amount) dre-mir-182<lri61/lri61> ZDB-PUB-190719-9
- unm_m394: (degenerate) unm_m394<m394/m394> (AB) ZDB-PUB-970210-22
- cct5: (morphology) cct5<u762/u762>; rw021Tg ZDB-PUB-190220-2; (decreased area) cct5<tf212b/tf212b> (TU) ZDB-PUB-230321-37; (decreased size) cct5<tf212b/tf212b> (TU) ZDB-PUB-230321-37; 2 more
- ddl: (morphology) ddl<s275/s275> ZDB-PUB-080519-1; (morphology) ddl<s563/s563> ZDB-PUB-080519-1; (quality) ddl<s563> ZDB-PUB-060503-2
- prps1a: (proliferative region mislocalised) prps1a<la015591Tg/la015591Tg> ZDB-PUB-160720-9; (proliferative region increased amount) prps1a<la015591Tg/la015591Tg> ZDB-PUB-160720-9; (decreased size) prps1a<sd60/sd60> ZDB-PUB-200422-10; 2 more
- odf2a: (decreased size) WT + MO2-odf2a ZDB-PUB-131121-7; (mitotic cell cycle increased duration) WT + MO2-odf2a ZDB-PUB-131121-7; (mitotic cell cycle arrested) WT + MO2-odf2a ZDB-PUB-131121-7; 7 more
- per1b: (dopamine decreased amount) per1b<sus001Tg/sus001Tg> (AB) ZDB-PUB-171122-2
- znf408: (blood vessel hemorrhagic) znf408<rmc103/rmc103>; la116Tg (TL) ZDB-PUB-200226-11; (blood vessel has extra parts of type angiogenic sprout) znf408<rmc103/rmc103>; la116Tg (TL) ZDB-PUB-200226-11; (blood vessel hemorrhagic) znf408<rmc104/rmc104>; la116Tg (TL) ZDB-PUB-200226-11; 2 more
- per2: (decreased amount) per2<sus002/sus002> ZDB-PUB-180330-4
- nid1a: (morphology) ua1013Tg + MO2-nid1a ZDB-PUB-190430-8
- aipl2: (decreased amount) aipl2<oki6/oki6> ZDB-PUB-170406-7; (central region structure) aipl2<s341/s341>; oki061Tg ZDB-PUB-200131-6; (cell decreased amount) aipl2<oki6/oki6> ZDB-PUB-170406-7
- pmela (premelanosome protein a): (degenerate) pmela<th236a/th236a> ZDB-PUB-970210-32; (melanosome decreased diameter) pmela<ua5022/ua5022> (AB) ZDB-PUB-231015-60; (Melanin area density) pmela<ua5022/ua5022> (AB) ZDB-PUB-231015-60; 3 more
- serpine3: (absent) serpine3<cbg17/cbg17> (AB) ZDB-PUB-220622-66
- prom1b: (decreased amount) prom1b<hzu8/hzu8> ZDB-PUB-190801-20; (increased amount) prom1b<hzu8/hzu8> ZDB-PUB-190801-20; (absent) prom1b<hzu8/hzu8> ZDB-PUB-190801-20
- rp1l1a: (morphology) rp1l1a<ua5017/ua5017> (AB) ZDB-PUB-201004-1; (decreased thickness) rp1l1a<ua5017/ua5017> (AB) ZDB-PUB-201004-1; (decreased distribution) WT + MO1-rp1l1a ZDB-PUB-160401-9
- polr3b: (decreased size) polr3b<m74/m74> ZDB-PUB-071210-2
- arl6ip1 (ARL6 interacting reticulophagy regulator 1): (morphology) AB + MO2-arl6ip1 ZDB-PUB-090105-14; (axon malformed) AB + MO1-arl6ip1 ZDB-PUB-090105-14; (mitotic cell cycle process quality) WT + MO1-arl6ip1 ZDB-PUB-120125-44; 6 more
- elovl2: (increased thickness) AB + CRISPR3-elovl2 + CRISPR4-elovl2 ZDB-PUB-201208-33
- irx7: (decreased area) AB + MO3-irx7 ZDB-PUB-120430-19
- dctn1a: (lacks parts or has fewer parts of type eye photoreceptor cell photoreceptor outer segment) dctn1a<m632/m632> ZDB-PUB-010912-22; (cell death increased occurrence) dctn1a<m632/m632> ZDB-PUB-010912-22; (peripheral region morphology) dctn1a<m632/m632> ZDB-PUB-010912-22; 3 more
- cdk5: (morphology) AB + MO1-cdk5 ZDB-PUB-080902-21
- pard3ab: (has fewer parts of type retinal rod cell) AB/EKW + MO1-pard3ab ZDB-PUB-140822-1; (disorganized) AB + MO1-pard3ab ZDB-PUB-040325-1; (morphology) AB + MO1-pard3ab ZDB-PUB-040325-1
- iqce: (morphology) AB + MO1-iqce ZDB-PUB-190925-14
- cep290: (increased amount) cep290<fh297/fh297> ZDB-PUB-220608-11; (peripheral region has extra parts of type microglial cell) cep290<fh297/fh297> ZDB-PUB-220608-11; (microglial cell activation increased process quality) cep290<fh297/fh297> ZDB-PUB-220608-11; 8 more
- cct3: (apoptotic process increased occurrence) cct3<sa1761/sa1761> ZDB-PUB-180111-12; (degenerate) cct3<sa1761/sa1761> ZDB-PUB-180111-12
- rab28: (phagocytic vesicle decreased distribution) rab28<ucd8/ucd8> (TU) ZDB-PUB-200422-52; (phagocytic vesicle decreased distribution) rab28<ucd7/ucd7> (TU) ZDB-PUB-200422-52
- prpf3: (apoptotic) prpf3<hi2791Tg/hi2791Tg> (TL) ZDB-PUB-080622-3; (decreased size) prpf3<hi2791Tg/hi2791Tg> (TL) ZDB-PUB-080622-3
- rer1: (decreased functionality) AB + MO2-rer1 ZDB-PUB-130403-6
- gle1: (morphology) AB + MO1-gle1 + MO2-gle1 ZDB-PUB-200528-12; (apoptotic process increased occurrence) AB + MO1-gle1 + MO2-gle1 ZDB-PUB-200528-12
- slc7a14a: (apoptotic process increased occurrence) WT + MO1-slc7a14a ZDB-PUB-200111-7
- nfyc: (quality) nfyc<hi962Tg> ZDB-PUB-060503-2; (quality) nfyc<hi2019Tg> ZDB-PUB-060503-2
- fat1a: (perforate) WT + MO2-fat1a ZDB-PUB-190314-6
